Phenotype: transformer
Species: Caenorhabditis elegans
Database: WormBase phenotype annotations
Description: XX animals are transformed into males or pseudomales .
Identifier: WBPhenotype:0001277
Parent terms: is a masculinized

Genes whose perturbation gives this phenotype (14):
- C25D7.19: (allele) WBPaper00001691
- egl-50: (allele) WBPaper00001133
- her-1 (Protein her-1): (allele) WBPaper00000635
- nasp-1 (Protein NASP homolog 1): (RNAi) WBPaper00028554
- nasp-2 (Tetratricopeptide SHNi-TPR domain-containing protein): (RNAi) WBPaper00028554
- sdc-1 (C2H2-type domain-containing protein;Zinc finger protein sdc-1): (allele) WB:WBVar00089532
- sdc-2 (Sex determination and dosage compensation protein sdc-2): (allele) WB:WBVar00275304
- sdc-3 (Zinc finger protein sdc-3): (allele) WBPaper00001691
- sex-1 (Steroid hormone receptor family member cnr14): (allele) WBPaper00030931
- sor-1 (Sop-2-related protein 1): (RNAi) WBPaper00027128
- tra-1 (Sex-determining transformer protein 1): (allele) WBPaper00000178; (allele) WB:WBVar00144037; (allele) WB:WBVar00144264; 3 more
- tra-2 (Sex-determining transformer protein 2): (allele) WBPaper00000178; (allele) WBPaper00001133; (allele) WBPaper00005927; 3 more
- tra-3 (Calpain-5): (allele) WBPaper00000178
- tra-4 (Zinc finger protein tra-4): (RNAi) WBPaper00028554
